# CDK11B (cyclin dependent kinase 11B)

Organism: Homo sapiens
Source: KEA3, HIPPIE library
Content: binding partners from HIPPIE

Interacting proteins (53):
- CDK8 (cyclin dependent kinase 8)
- LARP7 (La ribonucleoprotein 7, transcriptional regulator)
- UHRF2 (ubiquitin like with PHD and ring finger domains 2)
- CHD4 (chromodomain helicase DNA binding protein 4)
- HSP90AA1 (heat shock protein 90 alpha family class A member 1)
- NTRK1 (neurotrophic receptor tyrosine kinase 1)
- HSPA8 (heat shock protein family A (Hsp70) member 8)
- IRF2BP2 (interferon regulatory factor 2 binding protein 2)
- MSN (moesin)
- URM1 (ubiquitin related modifier 1)
- ESR1 (estrogen receptor 1)
- HSPA4 (heat shock protein family A (Hsp70) member 4)
- YWHAG (tyrosine 3-monooxygenase/tryptophan 5-monooxygenase activation protein gamma)
- RARA (retinoic acid receptor alpha)
- DDX41 (DEAD-box helicase 41)
- RBM25 (RNA binding motif protein 25)
- YWHAQ (tyrosine 3-monooxygenase/tryptophan 5-monooxygenase activation protein theta)
- FGF8 (fibroblast growth factor 8)
- VDR (vitamin D receptor)
- RSBN1 (round spermatid basic protein 1)
- CDK7 (cyclin dependent kinase 7)
- RAP1A (RAP1A, member of RAS oncogene family)
- RRP1B (ribosomal RNA processing 1B)
- KAT7 (lysine acetyltransferase 7)
- PIN1 (peptidylprolyl cis/trans isomerase, NIMA-interacting 1)
- CDC37 (cell division cycle 37, HSP90 cochaperone)
- MEPCE (methylphosphate capping enzyme)
- RNPS1 (RNA binding protein with serine rich domain 1)
- PAK1 (p21 (RAC1) activated kinase 1)
- CDK11A (cyclin dependent kinase 11A)
- AP3D1 (adaptor related protein complex 3 subunit delta 1)
- POU2F1 (POU class 2 homeobox 1)
- CSNK2A2 (casein kinase 2 alpha 2)
- RPS27A (ribosomal protein S27a)
- AP4M1 (adaptor related protein complex 4 subunit mu 1)
- ESR2 (estrogen receptor 2)
- SUMO2 (small ubiquitin like modifier 2)
- CCND3 (cyclin D3)
- H1-4 (H1.4 linker histone, cluster member)
- KMT2E (lysine methyltransferase 2E (inactive))
- CDK11B (cyclin dependent kinase 11B)
- YWHAZ (tyrosine 3-monooxygenase/tryptophan 5-monooxygenase activation protein zeta)
- TGM2 (transglutaminase 2)
- RANBP9 (RAN binding protein 9)
- SF1 (splicing factor 1)
- ZRSR2 (zinc finger CCCH-type, RNA binding motif and serine/arginine rich 2)
- PYHIN1 (pyrin and HIN domain family member 1)
- TPPP (tubulin polymerization promoting protein)
- EIF3F (eukaryotic translation initiation factor 3 subunit F)
- YWHAB (tyrosine 3-monooxygenase/tryptophan 5-monooxygenase activation protein beta)
- AP2M1 (adaptor related protein complex 2 subunit mu 1)
- PNKP (polynucleotide kinase 3'-phosphatase)
- JMJD6 (jumonji domain containing 6, arginine demethylase and lysine hydroxylase)
